Organism: Drosophila melanogaster
Source: FlyEnrichr library GO Biological Process 2018
Set type: genes annotated to a Gene Ontology biological process

Genes (14):
apt, CG30423, Diedel, E(bx), et, ken, lig, peb, Ptp61F, pzg, Socs36E, Socs44A, Su(var)2-10, wdp

Gene list: negative regulation of STAT cascade (GO:1904893)
